# fibroblast apoptotic process

Organism: Homo sapiens
Source: miEAA, miRPathDB GO Biological process mature

microRNAs (18):
hsa-miR-10a-5p, hsa-miR-10b-5p, hsa-miR-125a-5p, hsa-miR-127-3p, hsa-miR-130a-3p, hsa-miR-19a-3p, hsa-miR-203a-3p, hsa-miR-212-3p, hsa-miR-27a-3p, hsa-miR-301a-3p, hsa-miR-301b-3p, hsa-miR-30a-3p, hsa-miR-30e-3p, hsa-miR-34a-5p, hsa-miR-429, hsa-miR-454-3p, hsa-miR-504-5p, hsa-miR-92a-1-5p
